Organism: Danio rerio
Source: Alliance of Genome Resources disease annotations
Evidence codes: IEA electronic annotation

Associated genes (9):
- tuba2 (tubulin, alpha 2): implicated via orthology, IEA based on TUB1 (Sce)
- tuba1a (tubulin, alpha 1a): implicated via orthology, IEA based on TUB1 (Sce)
- tuba1b (tubulin, alpha 1b): implicated via orthology, IEA based on TUB1 (Sce)
- tuba5 (tubulin alpha 5): implicated via orthology, IEA based on TUB1 (Sce)
- tuba7l (tubulin, alpha 7 like): implicated via orthology, IEA based on TUB1 (Sce)
- tuba8l3 (tubulin, alpha 8 like 3): implicated via orthology, IEA based on TUB1 (Sce)
- tuba8l4 (tubulin, alpha 8 like 4): implicated via orthology, IEA based on TUB1 (Sce)
- tuba8l5 (tubulin, alpha 8 like 5): implicated via orthology, IEA based on TUB1 (Sce)
- tuba8l2 (tubulin, alpha 8 like 2): implicated via orthology, IEA based on TUB1 (Sce)

Further genes annotated to more specific terms (2):
- katnb1 (katanin regulatory subunit B1)
- nde1 (nudE neurodevelopment protein 1)

Disease: microlissencephaly
A lissencephaly characterized by lissencephaly in combination with severe congenital microcephaly.
Identifier: DOID:0112234
Synonyms: microlissencephalies
Parent terms: is a lissencephaly
Child terms with annotated genes: lissencephaly 4 (1); lissencephaly 6 (1)
